Organism: Homo sapiens
Source: Harmonizome dataset DisGeNET Gene-Disease Associations
Set type: disease
Association: gene-disease associations curated from genetic association studies
Measurement: genetic association by data aggregation from genome-wide association and other genetic association studies

Genes (12):
- MTOR (mechanistic target of rapamycin kinase)
- LAD1 (ladinin 1)
- DCLK3 (doublecortin like kinase 3)
- MET (MET proto-oncogene, receptor tyrosine kinase)
- COL17A1 (collagen type XVII alpha 1 chain)
- HGF (hepatocyte growth factor)
- ADM (adrenomedullin)
- CALCRL (calcitonin receptor like receptor)
- GJC2 (gap junction protein gamma 2)
- VEGFC (vascular endothelial growth factor C)
- VEGFA (vascular endothelial growth factor A)
- RAMP1 (receptor activity modifying protein 1)

Gene set: Chronic Acquired Lymphedema
Link: https://www.disgenet.org/browser/0/1/0/C0265191
